# regulation of transcription regulatory region DNA binding (GO:2000677)

Organism: Caenorhabditis elegans
Source: WormEnrichr library GO Biological Process 2018
Set type: genes annotated to a Gene Ontology biological process

Genes (9):
- D1053.2 (Histone-lysine N-methyltransferase, H3 lysine-79 specific)
- ddl-1 (WASH complex subunit homolog 3)
- ddl-2 (WASH complex subunit homolog 1)
- dot-1.1 (Histone-lysine N-methyltransferase, H3 lysine-79 specific)
- dot-1.2 (Histone-lysine N-methyltransferase, H3 lysine-79 specific)
- dot-1.3 (Histone-lysine N-methyltransferase, H3 lysine-79 specific)
- dot-1.4 (Histone-lysine N-methyltransferase, H3 lysine-79 specific)
- dot-1.5 (Histone-lysine N-methyltransferase, H3 lysine-79 specific)
- xpb-1 (General transcription and DNA repair factor IIH helicase/translocase subunit XPB)
